Relations of Homo sapiens LXN in curated interaction databases, through Pathway Commons

LXN interacts with BOC (IntAct/BioGRID) [PMID 32296183]; CA3 (IntAct/BioGRID) [PMID 32296183]; CEP162 (IntAct/BioGRID) [PMID 17353931]; CIRBP (IntAct/BioGRID) [PMID 17353931]; CLASP2 (BioGRID) [PMID 17353931]; COX6A1 (IntAct/BioGRID) [PMID 32296183]; CPA4 (BIND/BioGRID) [PMID 15738388]; CYBC1 (IntAct/BioGRID) [PMID 32296183]; DNAJC11 (IntAct/BioGRID) [PMID 32296183]; DPYD (IntAct/BioGRID) [PMID 25416956]; FCGR3A (BioGRID) [PMID 32296183]; GSG1L (IntAct/BioGRID) [PMID 25416956]; HECTD1 (BioGRID) [PMID 32555320]; IGSF11 (IntAct/BioGRID) [PMID 32296183]; MAGEA8 (IntAct/BioGRID) [PMID 25416956]; MAGEB2 (IntAct/BioGRID) [PMID 17353931]; MCMDC2 (IntAct/BioGRID) [PMID 32296183]; NR2C2 (BioGRID) [PMID 30463901]; NSMF (IntAct/BioGRID) [PMID 32296183]; NUDC (IntAct) [PMID 17353931]; PANK2 (IntAct/BioGRID) [PMID 17353931]; PAX6 (IntAct/BioGRID) [PMID 32296183]; PHACTR3 (IntAct) [PMID 17353931]; PPM1A (IntAct/BioGRID) [PMID 17353931]; PPP1R3C (IntAct/BioGRID) [PMID 32296183].
LXN interacts with PRNP (IntAct/BioGRID) [PMID 29791485]; RNF4 (IntAct/BioGRID) [PMID 32296183]; RPS3 (BioGRID) [PMID 32555320]; SH3BGRL (BioGRID) [PMID 22939629]; SHKBP1 (IntAct/BioGRID) [PMID 32296183]; SPAG7 (IntAct/BioGRID) [PMID 32296183]; SWSAP1 (IntAct) [PMID 31665741]; THRAP3 (IntAct/BioGRID) [PMID 17353931]; TMEM14A (IntAct/BioGRID) [PMID 25416956]; TRAIP (IntAct/BioGRID) [PMID 32296183]; TRIM39 (IntAct/BioGRID) [PMID 25416956]; YIF1B (IntAct/BioGRID) [PMID 32296183]; ZCCHC17 (IntAct/BioGRID) [PMID 32296183]; ZKSCAN4 (IntAct/BioGRID) [PMID 25416956, 32296183]; ZNF430 (BioGRID) [PMID 32296183]; ZNF679 (IntAct/BioGRID) [PMID 32296183].